GO0000030 mannosyltransferase activity
Mus musculus, miEAA, miRWalk GO mature

microRNAs (1):
mmu-miR-26a-5p
